Organism: Bos taurus
Source: Gene Ontology annotations
Aspect: molecular function
Evidence codes: IBA biological aspect of ancestor; IEA electronic annotation

Genes annotated directly (1):
- MAP3K20 (mitogen-activated protein kinase kinase kinase 20): enables, IEA

Genes annotated directly: enables, IBA (4):
MRPS18A, MRPS18C, MRPS6, UTP23

GO term: small ribosomal subunit rRNA binding
Binding to small ribosomal subunit RNA (SSU rRNA), a constituent of the small ribosomal subunit. In S. cerevisiae, this is the 18S rRNA.
Identifier: GO:0070181
Synonyms: 18S rRNA binding; SSU rRNA binding
Parent terms: is a rRNA binding
